Organism: Homo sapiens
Source: Harmonizome dataset DEPOD Substrates of Phosphatases
Set type: phosphatase
Association: substrate-phosphatase associations from curation of literature and protein informatics databases
Measurement: association by data aggregation

Genes (3):
MAPK14, MAPK8, MAPK9

Gene set: DUSP10
dual specificity phosphatase 10. Dual specificity protein phosphatases inactivate their target kinases by dephosphorylating both the phosphoserine/threonine and phosphotyrosine residues. They negatively regulate members of the MAP kinase superfamily, which is associated with cellular proliferation and differentiation. Different members of this family of dual specificity phosphatases show distinct substrate specificities for MAP kinases, different tissue distribution and subcellular localization, and different modes of expression induction by extracellular stimuli. This gene product binds to and inactivates p38 and SAPK/JNK. Alternative splicing results in multiple transcript variants. [provided by RefSeq, Apr 2014] (NCBI Entrez Gene Database, 11221)
Link: http://www.koehn.embl.de/depod/showp.php?gene=DUSP10
